Gene set: p3h1
Organism: Homo sapiens
Source: Harmonizome dataset GeneRIF Biological Term Annotations
Set type: biological term
Association: gene-biological term associations from literature-supported statements describing functions of genes
Measurement: association by literature curation
prolyl 3-hydroxylase 1. This gene encodes an enzyme that is a member of the collagen prolyl hydroxylase family. These enzymes are localized to the endoplasmic reticulum and their activity is required for proper collagen synthesis and assembly. Mutations in this gene are associated with osteogenesis imperfecta type VIII. Three alternatively spliced transcript variants encoding different isoforms have been described. Other variants may exist, but their biological validity has not been determined. [provided by RefSeq, Aug 2011] (NCBI Entrez Gene Database, 64175)

Genes (2):
CRTAP P3H1
